Phenotype: cell cycle progression in G2 phase: delayed
Species: Saccharomyces cerevisiae S288C
Database: Saccharomyces Genome Database phenotype annotations
Description: Progression of cells through the G2 phase or second gap phase of the mitotic cell cycle, the interval between the completion of DNA synthesis and the beginning of mitosis.

Genes whose perturbation gives this phenotype (4):
- CDC123 (cell proliferation protein CDC123): conditional, classical genetics, permissive temperature (28°C) PMID:15319434
- YIH1 (Yih1p): null, classical genetics, yih1Δ cells remain longer in G2/M phases PMID:26176233
- CAK1 (cyclin-dependent protein kinase-activating kinase CAK1): conditional, classical genetics, elevated temperature (37°C), majority of budded cells, were enlarged, had a short spindle spanning an undivided nucleus at the mo PMID:8752210
- MCM7 (DNA replication licensing factor MCM7): null, heterozygous diploid, significant increase in the number of cells in the G2 phase of the cell cycle, indicative of a delay PMID:37907194
